Disease: Progressive sensorineural hearing loss-hypertrophic cardiomyopathy syndrome
Species: Homo sapiens
Database: Orphanet rare diseases and associated genes
Description: A rare disorder characterized by progressive, late onset, autosomal dominant sensorineural hearing loss, QT interval prolongation, and mild cardiac hypertrophy.
Identifier: ORPHA:228012
Parent terms: is a Syndrome associated with hypertrophic cardiomyopathy; is a Genetic cardiac rhythm disease; is a Rare syndromic genetic deafness

Associated genes (1):
- MYO6 (myosin VI): disease-causing germline mutation(s), PMID:15060111
